Kinase: MAP2K2 (mitogen-activated protein kinase kinase 2)
Species: Homo sapiens
Database: KEA3, PhosphoSitePlus 2021 library
Content: substrates from PhosphoSitePlus

Substrates (2):
- KRT8 (keratin 8)
- MAPK3 (mitogen-activated protein kinase 3)
